CRD-mediated mRNA stability complex
Mus musculus, Gene Ontology annotations

A protein complex that binds to, and promotes stabilization of, mRNA molecules containing the coding region instability determinant (CRD). In human, it may consist of IGF2BP1, HNRNPU, SYNCRIP/HNRNPQ, YBX1, and DHX9.

Identifier: GO:0070937
Synonyms: coding-region determinant of instability-mediated mRNA stability complex; coding-region instability determinant -mediated mRNA stability complex
Parent terms: is a intracellular protein-containing complex
Aspect: cellular component
Evidence codes: IBA biological aspect of ancestor; IEA electronic annotation; ISO sequence orthology; ISS sequence or structural similarity

Genes annotated directly (6):
- Csde1 (cold shock domain containing E1, RNA binding): part of, IBA; IEA; ISO
- Dhx9 (DExH-box helicase 9): part of, ISS; ISO
- Hnrnpu (heterogeneous nuclear ribonucleoprotein U): part of, IEA; ISO
- Igf2bp1 (insulin-like growth factor 2 mRNA binding protein 1): part of, ISS; IEA; ISO
- Syncrip (synaptotagmin binding, cytoplasmic RNA interacting protein): part of, ISS; IBA; ISO
- Ybx1 (Y box protein 1): part of, IEA; ISO
